# neonatal lethal pontocerebellar hypoplasia, hypotonia, and respiratory insufficiency syndrome

Organism: Caenorhabditis elegans
Source: Alliance of Genome Resources disease annotations
Evidence codes: IEA electronic annotation

A syndrome that is characterized in infants showing respiratory insufficiency and almost no spontaneous movement at birth, usually requiring mechanical ventilation and admission to the neonatal intensive care unit and that has material basis in compound heterozygous mutation in the ATAD3A gene on chromosome 1p36.33.

Associated genes (1):
- atad-3 (ATPase family AAA domain-containing protein 3): implicated via orthology, IEA based on ATAD3A (Hsa)

Identifier: DOID:0081396
Synonyms: PHRINL; PHRINL syndrome
Parent terms: is a autosomal recessive disease; is a pontocerebellar hypoplasia; is a respiratory failure; is a syndrome; is a Muscle Hypotonia
